Organism: Homo sapiens
Source: Harmonizome dataset DGIdb Drug Targets 2026
Set type: drug
Association: protein-drug associations by data aggregation and curation
Measurement: association by data aggregation

Genes (10):
- WRN (WRN RecQ like helicase)
- POLH (DNA polymerase eta)
- RECQL (RecQ like helicase)
- APEX1 (apurinic/apyrimidinic endodeoxyribonuclease 1)
- POLB (DNA polymerase beta)
- FEN1 (flap structure-specific endonuclease 1)
- POLI (DNA polymerase iota)
- POLK (DNA polymerase kappa)
- BAZ2B (bromodomain adjacent to zinc finger domain 2B)
- KDM4A (lysine demethylase 4A)

Gene list: ISOKAEMPFERIDE
Link: https://dgidb.org/results?searchType=drug&searchTerms=ISOKAEMPFERIDE
